# PMC8168470-Table 5.Xlsx-Casp-1 GSDMD Up-GSE50096-muscle4d

Organism: Homo sapiens
Source: Enrichr library Rummagene signatures
Set type: gene sets mined from supplementary tables of open-access papers
Resource: https://rummagene.com/

Labelled up (10):
ADAM8, ALDOC, AREG, GSTO1, LAMC1, MMP14, MMP9, NUCB2, SDC4, TLR7

Study: PMC8168470, GSE50096
